NCI-H292
Homo sapiens, Harmonizome dataset Klijn et al., Nat. Biotechnol., 2015 Cell Line Gene Expression Profiles

Mucoepidermoid human lung carcinoma cell line; established from a black female 32 years old; Morphology: epithelial. (BRENDA Tissue and Enzyme Source Ontology, BTO_0002418)

Set type: cell line
Association: gene-cell line associations by differential expression of gene across cell lines
Measurement: gene expression by RNA-seq

High expression (876):
MAPK8IP3, MUC4, CNOT12, ALS2CL, TRIM6-TRIM34, TMEM139, SIK1, OSBP2, SRGAP3, ANO8, SEMA3B, TNFAIP2, VPS9D1, DENND2B, ITPRIPL2, PROM2, TMC4, CFB, SEMA3F, LOC100130548, SLC7A5, AMPD3, MAST4, TRIM5, TRIM78P,
DUOX1, SNX19, BCL9L, SLC3A2, AMBRA1, SIRT3, MINK1, OBSL1, TIGD2, NTN4, EPS8L2, SAT1, CTNND1, USP43, TMX2-CTNND1, ZNF362, PTGES, LOC692247, PRICKLE4, XPR1, ANKRD19P, TRIM6, LOC100129550, STOM, ZMYND15,
AVPI1, LINC01000, LMNTD2, PLS3, SIK2, TBC1D2, NFKB2, CLK4, BAG1, CAPN1, PIDD1, IGF1R, ECHDC2, ARHGEF17, ZBTB4, AHSA2P, SCPEP1, CDC42BPG, NUMA1, SLC49A4, B4GALT1, JUNB, TRIM34, NLRX1, C1orf74,
PLXNB1, GSTK1, LOC100131691, TRIM22, ALDH7A1, EOGT, DTX2, MIRLET7BHG, ADAMTSL4, URB1, OSBPL3, LITAF, VN1R1, C3, MOV10, OFD1, IER5, SPIRE2, SPG7, RHOV, SPSB3, LOC100130705, LOC646214, HIVEP2, CPLANE1,
MEAK7, NECTIN4, ZDHHC7, IFITM3, FBXL2, DRAM1, ARAP1, EFNA1, C1RL-AS1, ARAP1-AS2, ACSF2, RBM39, SSH3, TRPV1, ZC3H12A, LATS2, UPK2, ARPIN, TRIM17, SERINC2, LOC100128653, KCNJ5-AS1, COL7A1, ATP2C2, ALDH3B1,
PLD2, NEIL1, IFITM2, CCNO, LCAT, TNFRSF10C, RIMKLB, GATD1, HOOK2, TNS4, CSAD, BZW1, RAET1G, CLUHP3, GPRC5A, MIEF2, MPRIP, ZDHHC11, PJVK, CLTRN, FAM111A, LRP11, ADHFE1, LENG8, CAMK2G,
PTP4A1, LOC728975, SNX33, DTX4, ZNF211, SLC22A20P, RASD1, HRAS, PNPLA2, SH2D3A, OTUD1, XPC, COXFA4L3, RBM41, MR1, TCF25, TSPAN1, JPT2, KCNN4, ZNF219, KCP, CROT, GLUL, PSTPIP2, GPR137,
RNF207, C1RL, MTMR9LP, NPEPL1, ACER2, SLC25A25-AS1, IRF1, CMIP, CARD6, HOXA3, RNPEP, PHLDA3, PLEKHH1, ANO9, INPPL1, ZNF862, TCIRG1, ZDHHC5, SIAE, DGKA, BLTP1, RAG1, LOC155060, AFF1, DOCK3,
CRAMP1, GM2A, EML3, TRIP10, COQ2, CDRT4, NEAT1, MZF1, BBS1, AMOTL1, B3GNT7, PI4K2A, FER1L4, EPB41L4A, ZNF319, COL4A3, ARHGAP23, EME2, CHAD, STAT2, USP9X, CMYA5, SLC2A9, LOC100132287, LOC729737,
L3MBTL1, RBM7, KIAA1614, PPP2R1B, RARRES1, RPL23AP64, TBCK, TVP23C-CDRT4, ELF3, CARINH, LOC100506746, PGM2, HIPK3, TRIM56, ZNF836, LOC653160, LOC100288152, AJUBA, PPP1R13L, SLC39A10, FEZ1, TSPYL1, LAMA5, DRC4, ZNF33B,
SDHAP2, LINC00174, WDR97, NR4A1, PER2, PARP3, C1QTNF6, VPS18, CXCL16, JAG2, GALNT12, SUMF1, CLK1, MAFK, RNF145, ATOH8, TCP11L1, RNF144B, ESRRA, CALCOCO1, LAMTOR1, PAQR6, RNF19A, AP1G2, COL4A4,
UNC93B1, SP140L, SPECC1, LINC00294, STX16-NPEPL1, SLC12A4, FNBP4, LPIN3, IDUA, PRDX5, COL27A1, PLCH2, CHMP1B, ACCS, RNASEL, ZDHHC1, CIRBP-AS1, SDHA, PODNL1, NADSYN1, KDM2A, ABHD4, GOLGA2P5, TEAD3, LRRC56,
ATG2A, CCDC57, CDK10, PLIN4, LHX4-AS1, EDARADD, POLI, LOC153684, PITPNM1, BORCS7-ASMT, RBP5, DNAJB2, NORAD, LAMB2, SLC41A3, UBA7, FAT1, RICTOR, GPCPD1, RGS12, TTC12, LOC100287837, FXYD3, STAT6, FAM169A,
SLC75A1, SLC11A2, NFAT5, CHP1, SPOCK2, C1R, PACSIN3, BCAM, ATG13, ANKFY1, GALNT1, LOC100130547, FANK1, TMEM184C, GMPR2, AS3MT, CHD3, RNF214, PCNX3, CMTM6, USP2, ANKRD65, IQSEC2, CFAP206, SERPINF2,
SLC29A3, PDCD6, FAM193B, CCS, NYNRIN, SLC37A2, CCDC24, FEM1B, CES2, FN3K, ZNF550, EML2, SLC38A2, TRAM1, LINC01347, ZNF552, DSE, C14orf93, LRTOMT, ARHGEF4, LTB4R, ZNF776, BAZ2B, NR4A2, ANKMY1,
CDK13, EPB41L1, SLC16A14, ENTPD3, SPATA6L, TK2, BRWD1, ABTB1, FLOT2, HMGN2P46, TLCD5, CEL, CD24, ACP2, MYO1E, CRTC3, URAHP, SOD2, ZBED5, SLC16A13, HSPA4L, RHOBTB2, ABCC10, MYH7B, TAPBP,
TMF1, TRANK1, MAN2C1, TNFSF12-TNFSF13, GLDC, MEGF8, ASCC3, ZNF224, SH3YL1, TM7SF3, SLC4A3, DDB2, DHRS3, CYP4V2, CREBZF, BET1L, ZNF341, RHBDF1, URGCP, NECTIN1, LOC644936, ARFGEF1, HSD17B12, ZNF561, DDB1,
YTHDC1, TRIM16, CAMSAP2, MANBA, DAG1, PHLDB1, CYBRD1, CARD14, NR3C1, SLC34A3, TRPV4, NNAT, PARP10, VPS11, CNDP2, EIF3F, ASB1, DGKH, FHIP2B, NIBAN1, GAA, GSDME, CA5BP1, DDR1, SBNO2,
RNF141, NIPBL, TRIM44, LOC100505870, ZNF75A, PLEKHF1, KMT5C, TRIM68, TRIM8, KLHL36, LENG9, BCO2, FSCN2, DNHD1, ANKRD13D, CTDSPL, ACBD4, CENATAC, YPEL3, EXOC3, ZNF525, ZNF236, NHLRC3, CD14, NBR1,
CUL9, DNAJC4, MTA2, ABCA12, TRAF6, SMG7-AS1, CTSH, RETREG1, FAM171B, MARCHF6, RARG, SIDT2, DMPK, CYSRT1, MARVELD1, EXOC6B, BDH2, LOC100652768, TKFC, PGGHG, LTBP3, DLG5, SAMD9, LZTS2, YJEFN3,
NBEAL1, TMEM120B, BAD, ZNF514, CASP4, MIR3936HG, SIX5, RGL2, GPT, ANXA9, NICN1, ZNF767P, NOTCH3, NXN, PLIN5, TOB1, TP53I3, CCDC120, CLHC1, SRGAP1, REXO2, P4HTM, NID2, CPNE1, PATJ,
AGAP11, KHNYN, SNRPGP15, MLYCD, ABAT, ARHGAP1, HTATIP2, TCF7L1, FLJ38717, PILRB, VWA7, MMRN2, GP1BA, TMEM217, ZNF132, RHBDL1, ZNF160, HLCS, FBXO3, ETS2, USP28, TMEM198B, CSTPP1, TPCN1, ERMAP,
GOLGB1, MON1B, MIDN, MCIDAS, TMC7, SETD1B, TNFSF13, RIPK4, MST1, MYO18A, CRACR2B, TMEM253, DUSP16, PLEKHH2, ZNF264, TRIM21, FRMD8, SLC9A3, NFKB1, CDH3, SLC9A8, MRAP, CIMAP1B, ZNF134, GRAMD2A,
SLC12A6, NR2C2, KATNIP, SLC26A1, ZBED6, RHOF, TEAD1, NEDD9, CHD2, KCNMB3, MBOAT7, SOX7, UEVLD, ISYNA1, FYRD1, ZNF772, GLT8D2, VPS4B, GRN, AIFM3, VSIR, CEP85L, CCT6B, TMEM127, MFF,
GANC, ATP6V1B1, ESYT2, ALCAM, ALG1L1P, ZNF446, C11orf58, SATB1, PSMG3-AS1, MNT, ID1, EI24, DLGAP1-AS1, TLCD2, ABCA7, MAMDC4, ACBD6, SLC16A8, IGFBP7, SLC46A1, MGARP, GABARAPL1, TARBP1, TRIM38, CDC42EP2,
TEP1, IFITM1, SIN3B, JRKL, POLM, TENT4A, ZNF600, DAB2IP, GORASP1, SOCS2, PIGG, CSRP1, TLE2, ZNF497, STS, TIGAR, CCDC127, DNAH1, APLP2, PTPN13, ZKSCAN8P1, RNF224, MALAT1, HSF2BP, C1orf116,
TSG101, RAP2B, TRAF4, VAV2, FBXW4, ZNF274, LOC100507520, MC1R, BRD8, AGFG2, PTPRS, ZNF621, AIG1, PXYLP1, SGSM2, MIR570, UST, TRIM66, VWCE, EIF2S3, PLEKHH3, KLHL3, PIK3C2A, PARP14, INF2,
MIR23AHG, SESN1, SIRT5, GPX1, TMEM138, TM9SF4, MAN2B1, PHLPP1, GNPTAB, GSEC, CARF, IFNGR1, CTSO, SCNN1A, MIR570HG, RASSF7, IL20RB, CAMTA2, MRI1, PNRC1, STX6, ZNF419, SAV1, RBBP7, DHRS1,
SMCR8, ZNF33A, ATP2A2, LRRC37A3, NPIPB11, TTC9C, AGPAT3, MEGF6, LHX4, PGCKA1, ZDHHC4, COL17A1, ATP9A, MBD6, DLK2, SUSD6, MSLN, COL12A1, GP6, PLD1, CYB561A3, PPP2R3A, CHM, PIEZO1, NSD1,
INAVA, GBP3, ZNF83, RHBDL2, ZDHHC13, OVGP1, ULK2, STX17, ZSCAN12, LRP5, SBF2, PGAP2, LOC100379224, TNRC18, HERPUD2, D2HGDH, CBLN3, CELSR2, TP53I11, PNISR, SEC24B, RAD51-AS1, IRF5, NT5C2, SUPT7L,
ZNF629, HIF1AN, TACC2, TPR, DDX3X, GPR108, ZNF431, PPCS, FAT2, BLCAP, SLC8B1, LOC100507283, AK3, CCDC51, TGM2, LOC220729, COL11A2, ZNF888, PRKCD, KDM6A, H19, HPS5, ADIRF-AS1, ORAI3, EXT1,
TMEM184A, STK36, NINJ1, SPINT1, NOD1, REL, HOMEZ, LOC100133331, CHD9, PRRG4, BACE2, IKBKE, CRYBG1, SNX1, SKIL, ZNF671, ITPRIP, ALDH3B2, CFAP57, PTAFR, MOB3B, DROSHA, SOX15, TLN1, CCDC71L,
YIPF1, GARIN1A, WDR6, ANKRA2, CLSTN3, PTGFRN, ITPKC, MT-CO2, DCDC2B, PCSK4, OTUB1, CORO6, ZNF320, B3GALT4, SPRN, LOC100630923, DENND2C, IER2, DALRD3, TMEM9B, ESRP2, FBXO4, SLC24A1, TTLL3, TAF1C,
LOC100134822, FBLN1, TNFAIP1, ZNF841, ANKMY2, CHMP1A, ZFC3H1, RBM4, ADIRF, THSD4, ZC3H12C, NKTR, GAS6, STING1, CD82, HDAC7, OGDH, ZBTB41, GLB1, PPL, PIK3IP1, ZFX, ZSCAN29, ACACB, FGD3,
OSER1, LIMCH1, SLC48A1, MED14, C1S, PLEKHA7, ZNF581, PEX6, C2CD3, IQCE, BIRC2, STX16, KLC4, NME9, HSPA1L, WNT4, UNC119B, C2, INPP1, NRG4, LIMK2, DHCR24, SYNE2, SSPN, TYSND1,
NNT

Low expression (701):
SPEN-AS1, FBXO42, MRTO4, SPEN, ANKRD54, RPS19BP1, PDXP, KIAA2013, UQCR10, TOMM22, NXT1, SNORD17, SLC25A17, HSCB, UBE2J2, RBX1, POLR3F, RANBP1, MCAT, THOC5, SNAI1, PITHD1, ADSL, FAM76A, BOLA3,
LNP1, THAP3, PHF5A, ARMC1, TMEM52, ASCC2, YPEL1, RUMY4, CRLS1, DHDDS, CRYBB2P1, CCDC117, DRG1, SZRD1, SAMD11, ATAD3A, XTBD1, RRP7A, CAMTA1, TRMT6, ELOA-AS1, MED27, LOC100506544, MRPL55, PET117,
SDHB, PSMD4, LZIC, MECR, L3MBTL2, TRIM52-AS1, TCEA1, CHD1L, GNB1, SNRPB2, IDH3B, SDF2L1, DNLZ, LINC01128, PRELID1, GPATCH3, TKTL1, NUDC, UBIAD1, ESS2, SNORD103A, PPP1R8, SLC22A1, SRRD, UBE2V2,
AURKAIP1, CENPS-CORT, ENO1, UFD1, POLR2F, SMARCB1, ARL17A, MAK16, MIIP, SNORD83B, EXOSC10, MRPL20, CENPS, SOX12, MACO1, HP11026, CHADL, OAZ3, RASGRF2, SCML2, ZMAT5, CSNK2A1, PUSL1, MPV17L2, CASS4,
FARSB, TAF12, SNORD103B, PSMC4, GADD45GIP1, PIPSL, SLC25A33, CHAC2, SRM, TTI2, C22orf39, SLC35D4, DNAJC8, GSDMA, TFIP11, NOP56, NCBP2AS2, NDUFAF5, OPN1SW, DGCR11, RMC1, NOC2L, RPA2, MCUR1, EOLA2,
PES1, GTSE1-DT, THAP7-AS1, RHEBL1, LRRC59, CSTF2, EXOSC6, EIF4EBP1, AKR7A3, MTFR1, DNAJC11, UTP11, ADISSP, TFB1M, HIRA, SLC25A32, UBL7-DT, H2AC20, CHRD, LOC646903, AGTPBP1, GINS1, CINP, ZNF593, PFKFB1,
LRRC47, GPR3, PI4KA, OTUD3, CENPM, NDUFA6, NOL9, CCNT2-AS1, GZF1, NOL12, LOC100506354, MRPL40, LOC100652894, EIF2B3, UBOX5, ZBED4, CABP7, CAPZB, TBXAS1, NOMO1, AKR7L, TRNAU1AP, GPATCH11, ZDHHC18, SNORD139,
SNRPD3, HMGXB4, LOC100294341, SLIRP, XRCC6, POLR3H, BNIP1, KDM1A, CDC45, CRELD2, MIEF1, PARK7, NT5DC3, POLR3D, CRNKL1, SMIM45, DGCR6L, PAK1IP1, RNF144A, RHCE, H2BC15, HAUS7, SNORA51, SMTN, NAA10,
VBP1, MIF-AS1, MRPS26, RPF2, NCAPH2, CCZ1, TBCCD1, MIF, CEP85, AKR7A2, CHEK2, PSMB1, SDCBP2-AS1, GEMIN2, B3GALT6, ACLY, GCGR, LSM1, MARS1, RNF185, TMEM160, CIDEC, CACNA1G, PFDN2, LCTL,
NDUFAF8, RPS26, PANK2, TBPL1, PPP2R3C, UBOX5-AS1, DEPDC4, THAP1, TOP3B, WDR62, KIAA0586, ITPA, DFFB, PYCR1, PSMD8, MYH15, SLC10A5, LAGE3, RUMY1, KLF6, UTP18, CRKL, MCM8, FKBP1A, FAHD2A,
PPP2R2A, POLR3C, ABHD12, PSMF1, EME1, ARMH4, GALR2, TMEM230, PRADC1, BMP6, MORC2-AS1, MIR3940, DNAJC25, EMC9, HDHD5, HIC2, ESF1, SERHL, C1orf174, DNALI1, EFCAB12, POLR2I, NUF2, TCP1, PDCD2,
ERI1, LYPLA1, SCNM1, TBCB, CCDC59, TNFAIP8L2-SCNM1, TUBB2B, E2F6, NOCT, PNO1, MIR3653, SRSF10, TMEM242, FMC1, FLAD1, HSD17B10, SNORD86, RPL23AP7, HPS4, SURF2, YDJC, TUBA1A, SH3BGRL3, SDE2, HEATR3,
PIGW, RER1, NSMCE2, HAX1, PSMC3IP, MZT2A, GTF2E2, ALAS1, STX12, LOC100287497, PTGDR2, ETV2, ENO1-AS1, LSM10, TMEM201, FAAP20, BUD31, SNORA68, VCF2, PPM1E, SNAP29, ZDHHC14, SLC39A4, ATP23, UQCRFS1,
SERHL2, ACAT2, ADM2, UBE2L3, PACC1, PCGF1, MICOS10, UBE2S, SLC66A1, MRPL15, RTCB, PMM1, CCDC134, CCDC167, JPT1, PDK1, MRPL9, INSIG1, BOP1, NTMT1, SLC29A1, SNORD125, PINX1, HNRNPAB, ICMT,
ILF2, ALYREF, NF2, POLB, VPS16, PEX14, URB1-DT, SNRPB, H2BC17, TRMT2A, CCT7, EYA3, TBC1D20, CHCHD6, VASH2, CUTC, C15orf61, PDIA5, CTPS1, UBE2D2, ACTL6A, LIN9, CDK11B, TMEM222, EMC1,
ZNF511, H2BC13, BRF2, TIGD6, POLDIP3, ARMC6, SNRNP27, DESI2, MSTO1, GSPT1, SMIM26, SLC25A14, ZWILCH, USP48, MIX23, CORT, PARVB, CENPH, CCDC112, CREB5, SNORD57, MRPS23, TBP, SPAG17, NAIF1,
POP7, HAUS8, MSTO2P, GCSH, MIR1292, GOLGA7, CENPA, SNRPF, PTRH1, MYO1H, GPRIN1, DTD1, CHRAC1, LOC100507599, AUNIP, YWHAH, SNRPC, LOH12CR2, SRPRB, PACSIN2, MON1A, NOL10, MUL1, ZFAND2B, SMDT1,
LOC283788, MMD, SLC4A5, TIPIN, TIMCC, PPIL1, DUSP12, NAA20, RPIA, MED30, PANK4, NDUFAF6, MPHOSPH10, LOC148413, RNF122, GPER1, TUBA1B, LRRC40, TMEM81, PIP4K2A, RPP40, STAB1, CEP20, SLC8A2, TGS1,
MTHFD2, PPIL2, MYOM1, FBXO7, PITPNB, TTLL9, YBX1, POLR2J, CSNK2A3, MTOR, SEC23B, NOC4L, VAMP7, MKKS, ZNF280C, SLC35B1, SNORA73B, SNORD36B, MXD3, AP5S1, ATAD3B, KCTD5, NDUFB9, ZCCHC3, METTL2A,
MLX, DERL3, GLI1, GGH, NTAN1, DISP2, GINS4, MIR658, BMS1P20, CKLF-CMTM1, PDCL3, SLC25A1, DSCC1, BCL2L13, SNX11, GARS1, CDC42, CDKN2D, NSFL1C, STRA13, POLR3GL, RBBP9, CIDECP1, INO80E, NKD2,
TIAM2, BUD23, AURKAP1, LONRF3, NUP93, EIF3D, TAF5, PSMD14, WDR25, TOMM40, TUBB2A, PRPH, NUP50, NARF, SNORD110, TIMM50, ILKAP, GTSE1, ZBTB10, POMK, LYAR, DBF4, ELOA, HSPA12B, NOX1,
MAD2L2, EFCAB5, PRR7, INTS9, ARHGAP44, CKLF, TXN2, VPS72, TMEM60, POLR2C, SSR3, EMILIN2, RABEPK, ALKBH1, GEMIN8P4, LOC100507670, DPF1, ORC5, TOMM5, SLC2A5, GPN3, KCMF1, VAC14-AS1, DLEU1, RP9,
CDK5R1, RPP21, NANP, MZT1, RHBDD3, ASPRV1, PSRC1, MAPK1, LAT2, NUP35, BIRC5, HNRNPR, FKBP1A-SDCBP2, ASTE1, ZNF684, THAP7, NUFIP1, ADAMTS4, FAM114A2, PPARGC1B, RGS5, SSR2, PLAA, LAMA2, POU5F1,
DCAF13, FOXRED2, SNORA20, SYNE3, CDKN3, YARS1, PEX10, ZNF343, GUCD1, PSMC5, PIN4P1, C1QL4, LPIN2, METTL1, LRRC37A2, DACT3, MED8, NME1, GPAT4, COMMD1, PSMD3, MRPL18, TTC28-AS1, TRMU, KAT14,
PIGL, TBCE, NPPA-AS1, CHCHD3, XPOT, NABP2, IARS1, SDHAF1, LOC100653061, POLE2, DDR2, DESI1, GABPB1, CNIH3, NADK, MRPL47, ZNF668, PIGK, PRO0611, SNORD24, TMEM200B, RNASEH1-DT, JMJD6, CENPW, SLC39A14,
TBX19, LOC100289361, POLR2D, PTRH2, MRPL52, ATG3, MGME1, CTHRC1, SNORA2C, LOC100132272, UBE3D, RPN1, PMF1, EIF4ENIF1, POP5, PPFIA3, LIN52, TRAPPC5, DDX39A, GSR, UBXN8, KMT5A, LOC493754, PPP3R1, HJURP,
RXYLT1, CTU1, MTFP1, DDC, DKC1, EXOSC5, TPI1, NDUFAF2, FAM86EP, C2orf76, MBIP, YRDC, FOXN2, NOP16, RIOK1, EEF2KMT, LOC100129518, PAG1, PKDREJ, PSMB7, TMEM50A, CMSS1, PSMC2, TEX30, ENPP1,
SNORA23, CNBD2, SLC43A1, LOC257396, NIFK-AS1, DLX2, ELOC, ZNF565, MYADM, AIDA, CDK11A, RAD54B, RRP7BP, HILPDA, CDPF1, KLF2, SNRPG, FAM229B, EIF4EBP3, TMED6, POLR3G, TBC1D31, LPIN1, VARS1, CKS2,
SLX4IP
